# nuclear type mitochondrial complex I deficiency 17

Organism: Rattus norvegicus
Source: Alliance of Genome Resources disease annotations
Evidence codes: IEA electronic annotation

A nuclear type mitochondrial complex I deficiency that has material basis in homozygous or compound heterozygous mutation in the NDUFAF6 gene on chromosome 8q22.1.

Associated genes (1):
- Ndufaf6 (NADH:ubiquinone oxidoreductase complex assembly factor 6): implicated via orthology, IEA based on NDUFAF6 (Hsa), sicily (Dme)

Identifier: DOID:0112078
Synonyms: MC1DN17
Parent terms: is a autosomal recessive disease; is a nuclear type mitochondrial complex I deficiency
